Myeloid cell, Bone marrow, Early T-cell progenitor acute lymphoblastic leukemia
Homo sapiens, CellMarker 2.0

Cell Ontology: CL:0000763
Papers: Single-cell RNA-seq reveals developmental plasticity with coexisting oncogenic states and immune evasion programs in ETP-ALL. Blood 2020 (PMID 33227818)
Tissue: Bone marrow
Condition: Early T-cell progenitor acute lymphoblastic leukemia

Marker genes (7):
- FGR (FGR proto-oncogene, Src family tyrosine kinase): experiment (PMID 33227818)
- MNDA (myeloid cell nuclear differentiation antigen): experiment (PMID 33227818)
- LRP1 (LDL receptor related protein 1): experiment (PMID 33227818)
- VCAN (versican): experiment (PMID 33227818)
- FCN1 (ficolin 1): experiment (PMID 33227818)
- CYBB (cytochrome b-245 beta chain): experiment (PMID 33227818)
- LYZ (lysozyme): experiment (PMID 33227818)
